Nomascus gabriellae: curated Gene Ontology annotations
Source: UniProt-GOA
Evidence codes: ISS sequence or structural similarity

neutrophil activation (biological process, GO:0042119)
- CAMP (Cathelicidin antimicrobial peptide): involved in, ISS

extracellular region (cellular component, GO:0005576)
- CAMP: located in, ISS

mitochondrial inner membrane (cellular component, GO:0005743)
- COX5A (Cytochrome c oxidase subunit 5A, mitochondrial): located in, ISS
- MT-CYB (Cytochrome b): located in, ISS

vesicle (cellular component, GO:0031982)
- CAMP: located in, ISS
